# spinocerebellar ataxia 12

Organism: Drosophila melanogaster
Source: Alliance of Genome Resources disease annotations
Evidence codes: IEA electronic annotation

An autosomal dominant cerebellar ataxia that is characterized by minor ataxia and intention tremor, has material basis in CAG expansion of the PPP2R2B gene.

Associated genes (1):
- tws (twins): implicated via orthology, IEA based on PPP2R2B (Hsa)

Identifier: DOID:0050962
Synonyms: PPP2R2B-related condition; PPP2R2B-related disorder; SCA12; spinocerebellar ataxia type 12
Parent terms: is a autosomal dominant cerebellar ataxia
